positive regulation of cytotoxic T cell differentiation
Canis lupus familiaris, Gene Ontology annotations

Any process that activates or increases the frequency, rate or extent of cytotoxic T cell differentiation.

Identifier: GO:0045585
Synonyms: positive regulation of cytotoxic T lymphocyte differentiation; positive regulation of cytotoxic T-cell differentiation; positive regulation of cytotoxic T-lymphocyte differentiation; up regulation of cytotoxic T cell differentiation; up-regulation of cytotoxic T cell differentiation; upregulation of cytotoxic T cell differentiation
Parent terms: is a positive regulation of T cell differentiation; is a regulation of cytotoxic T cell differentiation
Regulates: positively regulates cytotoxic T cell differentiation
Aspect: biological process
Evidence codes: IBA biological aspect of ancestor; IEA electronic annotation

Genes annotated directly (2):
- SART1 (spliceosome associated factor 1, recruiter of U4/U6.U5 tri-snRNP): involved in, IEA
- A0A8I3NB07: involved in, IBA; IEA
